Organism: Rattus norvegicus
Source: Gene Ontology annotations
Aspect: biological process
Evidence codes: ISO sequence orthology

Genes annotated directly: acts upstream of or within, ISO (6):
- LOC134482631 (isopentenyl-diphosphate delta-isomerase 2-like)
- Idi2-ps1 (isopentenyl-diphosphate delta isomerase 2, pseudogene 1)
- LOC134482634 (isopentenyl-diphosphate delta-isomerase 2-like)
- LOC134484812 (isopentenyl-diphosphate delta-isomerase 2-like)
- LOC134482635 (isopentenyl-diphosphate delta-isomerase 2-like)
- Idi2 (isopentenyl-diphosphate delta isomerase 2)

Further genes annotated to more specific terms (11):
LOC134482866, Pmvk, Mvd, Acat2, Idi2l2, Idi1, Hmgcs1, Hmgcr, LOC102551575, LOC120097764, Mvk

GO term: isopentenyl diphosphate metabolic process
The chemical reactions and pathways involving isopentenyl diphosphate, an isomer of dimethylallyl diphosphate and the key precursor of all isoprenoids.
Identifier: GO:0046490
Synonyms: IPP metabolic process; IPP metabolism; isopentenyl diphosphate metabolism; isopentenyl pyrophosphate metabolic process; isopentenyl pyrophosphate metabolism
Parent terms: is a phospholipid metabolic process
Child terms with annotated genes: isopentenyl diphosphate biosynthetic process (11)
